Corynebacterium sp. P-1: curated Gene Ontology annotations
Source: UniProt-GOA
Evidence codes: EXP inferred from experiment

cytoplasm (cellular component, GO:0005737)
- soxA (Sarcosine oxidase subunit alpha): located in, EXP PMID:7692961
- soxD (Sarcosine oxidase subunit delta): located in, EXP PMID:7692961
- soxG (Sarcosine oxidase subunit gamma): located in, EXP PMID:7692961
- soxB (Sarcosine oxidase subunit beta): located in, EXP PMID:7692961

sarcosine oxidase activity (molecular function, GO:0008115)
- soxA: enables, EXP PMID:9185627; enables, EXP PMID:11330998; enables, EXP PMID:7692961
- soxD: enables, EXP PMID:9185627; enables, EXP PMID:7692961; enables, EXP PMID:11330998
- soxG: enables, EXP PMID:11330998; enables, EXP PMID:7692961; enables, EXP PMID:9185627
- soxB: enables, EXP PMID:9185627; enables, EXP PMID:11330998; enables, EXP PMID:7692961
